Organism: Homo sapiens
Source: Harmonizome dataset DisGeNET Gene-Disease Associations
Set type: disease
Association: gene-disease associations curated from genetic association studies
Measurement: genetic association by data aggregation from genome-wide association and other genetic association studies

Genes (22):
SCN11A, HPGDS, MMP9, NAA50, MAPK8, ARL6IP1, SERPINA1, NTRK1, PRDM1, SCN10A, POMC, TRPA1, SCN9A, WNK1, MPO, CAT, MAPK3, TAC1, PRDM12, TP53, NGF, LIFR

Gene set: Indifference To Pain, Congenital, Autosomal Recessive
Link: https://www.disgenet.org/browser/0/1/0/C1855739
